Organism: Danio rerio
Source: FishEnrichr library Anatomy GeneRIF Predicted zscore
Set type: genes predicted for the term from their co-expression with genes already linked to it

Genes (47):
sparc and2 fgfrl1b cfl1l yap1 scarb2a vcanb cldnb net1 klf6a dlx3b foxa2 kremen1 cdo1 crabp2a fgf10a itga8 cav1 rbp4 and1 slc2a2 mmp11a ism1 enc3 cdon
mmp2 fbln1 gli2a met angptl2b hmgcs1 twist3 jupa shbg osr1 bmp2a leg1.1 lum ttpa cemip2 thbs4b rpl36 gpx4a hmcn2 tp63 cd2ap sox21a

Gene set: anatomical conduit
